Gene list: GOMF_PHOSPHATIDYLINOSITOL_TRISPHOSPHATE_PHOSPHATASE_ACTIVITY
Species: Homo sapiens
Database: MSigDB 2026.2.Hs, GO molecular function
Description: phosphatidylinositol trisphosphate phosphatase activity
Exact source: GO:0034594

Members (15):
FIG4, INPP4A, INPP4B, INPP5D, INPP5E, INPP5J, INPP5K, INPPL1, OCRL, PTEN, PTPRQ, SYNJ1, SYNJ2, TPTE, TPTE2
